GO term: 1-phosphatidylinositol 4-kinase activity
Species: Candida tropicalis MYA-3404
Database: Gene Ontology annotations
Description: Catalysis of the reaction: a 1-phosphatidyl-1D-myo-inositol + ATP = a 1-phosphatidyl-1D-myo-inositol 4-phosphate + ADP + H+.
Identifier: GO:0004430
Synonyms: phosphatidylinositol 4-kinase activity; PI 4-kinase activity; PI4-kinase activity; PI4K; PI4K-alpha activity; PtdIns-4-kinase activity
Parent terms: is a phosphatidylinositol kinase activity
Aspect: molecular function
Evidence codes: IEA electronic annotation

Genes annotated directly (2):
- CTRG_06238 (phosphatidylinositol 4-kinase PIK1a): enables, IEA
- PIKA (1-phosphatidylinositol 4-kinase): enables, IEA
